Organism: Canis lupus familiaris
Source: miRDB v6.0
Method: targets predicted by MirTarget, scored from 50 to 100; a score above 80 is most likely real

Predicted targets, score 80 to 90 (15):
- MRGPRF (MAS related GPR family member F)
- ALG14 (ALG14 UDP-N-acetylglucosaminyltransferase subunit)
- UBE2A (ubiquitin conjugating enzyme E2 A)
- HNRNPK (heterogeneous nuclear ribonucleoprotein K)
- PRR32 (proline rich 32)
- WIF1 (WNT inhibitory factor 1)
- PRKAR2A (protein kinase cAMP-dependent type II regulatory subunit alpha)
- F13B (coagulation factor XIII B chain)
- ZNF513 (zinc finger protein 513)
- MFSD2A (MFSD2 lysolipid transporter A, lysophospholipid)
- OSR1 (odd-skipped related transcription factor 1)
- MAT2B (methionine adenosyltransferase 2B)
- TLR3 (toll like receptor 3)
- LRP1 (LDL receptor related protein 1)
- EIF5A (eukaryotic translation initiation factor 5A)

Predicted targets, score 90 to 100 (3):
NONO, HNRNPA0, ANAPC4

Transcript models since retired from RefSeq, score 80 or more (23):
- XM_014115684
- XM_014107742
- XM_014119326
- XM_014120871
- XM_540020
- XM_005630158
- XM_005631379
- XM_014120860
- XM_014114816
- XM_005629967
- XM_846704
- XM_014120185
- XM_014119327
- XM_014117495
- XM_005615713
- XM_005630159
- XM_014120870
- XM_014106498
- XM_543203
- XM_005630160
- XM_005631378
- XM_014111596
- XM_548891

microRNA: cfa-miR-424
